microRNA set: WFDC6
Species: Homo sapiens
Database: miEAA, miRTarBase mature

microRNAs (48):
- hsa-miR-1244
- hsa-miR-125a-3p
- hsa-miR-129-5p
- hsa-miR-137-3p
- hsa-miR-150-5p
- hsa-miR-186-3p
- hsa-miR-1976
- hsa-miR-2116-5p
- hsa-miR-212-5p
- hsa-miR-22-5p
- hsa-miR-26b-5p
- hsa-miR-3189-3p
- hsa-miR-375-3p
- hsa-miR-3934-5p
- hsa-miR-4259
- hsa-miR-4273
- hsa-miR-4279
- hsa-miR-4290
- hsa-miR-4425
- hsa-miR-4438
- hsa-miR-4454
- hsa-miR-450b-3p
- hsa-miR-4667-3p
- hsa-miR-4677-5p
- hsa-miR-4703-3p
- hsa-miR-4715-5p
- hsa-miR-4722-3p
- hsa-miR-4740-3p
- hsa-miR-4757-5p
- hsa-miR-5089-5p
- hsa-miR-5571-5p
- hsa-miR-619-5p
- hsa-miR-6504-3p
- hsa-miR-6513-5p
- hsa-miR-6715b-3p
- hsa-miR-6727-3p
- hsa-miR-6728-5p
- hsa-miR-6739-3p
- hsa-miR-6744-3p
- hsa-miR-6747-3p
- hsa-miR-6778-3p
- hsa-miR-6878-3p
- hsa-miR-7151-3p
- hsa-miR-7156-5p
- hsa-miR-764
- hsa-miR-769-3p
- hsa-miR-8055
- hsa-miR-8081
